# isopentenyl diphosphate biosynthetic process, mevalonate pathway

Organism: Dictyostelium discoideum
Source: Gene Ontology annotations
Aspect: biological process
Evidence codes: IBA biological aspect of ancestor; IEA electronic annotation

The chemical reactions and pathways resulting in the formation of isopentenyl diphosphate, via the intermediate mevalonate. This pathway converts acetate, in the form of acetyl-CoA, to isopentenyl diphosphate (IPP), the fundamental unit in isoprenoid biosynthesis, through a series of mevalonate intermediates.

Genes annotated directly (3):
- DDB_G0292666 (hypothetical protein): involved in, IBA; IEA
- mvk (mevalonate kinase): involved in, IBA; IEA
- mvd (diphosphomevalonate decarboxylase): involved in, IEA; IBA

Identifier: GO:0019287
Synonyms: Ac-MVA pathway; acetate-mevalonate pathway; isopentenyl diphosphate anabolism, mevalonate pathway; isopentenyl diphosphate biosynthetic process via mevalonate; isopentenyl diphosphate formation, mevalonate pathway; isopentenyl diphosphate synthesis, mevalonate pathway
Parent terms: is a acetyl-CoA metabolic process; is a isopentenyl diphosphate biosynthetic process
